# Monocyte-derived macrophage, Bone marrow

Organism: Mus musculus
Source: CellMarker 2.0
Tissue: Bone marrow
Condition: normal

Marker genes (4):
- Fcgr1 (Fc receptor, IgG, high affinity I): reported as CD64; review (PMID 31402908)
- Itgam (integrin alpha M): review (PMID 31402908)
- Cd68 (CD68 antigen): review (PMID 31402908)
- Adgre1 (adhesion G protein-coupled receptor E1): reported as F4/80; review (PMID 31402908)

Papers: Tuning the Tumor Myeloid Microenvironment to Fight Cancer. Frontiers in immunology 2019 (PMID 31402908)
